# Acroosteolysis with osteoporosis and changes in skull and mandible

Organism: Homo sapiens
Source: Enrichr library Rare Diseases GeneRIF ARCHS4 Predictions
Set type: genes associated with a disease
Resource: https://www.ncbi.nlm.nih.gov/gene/about-generif

Genes (200):
ADAM9 MICALL1 FLNA LAMB2 DSE PNPLA6 NUCB1 GJB5 LTBP2 SNX33 CIC AHNAK SERPINB5 PXN CD163 PLEKHM2 SLC39A7 RAB5C CSF1R LASP1 CD81 ITGB5 TAOK2 SLC16A3 PDGFRB
ITGA3 TMEM127 TSPAN4 PLXNB2 KRT5 TMEM63B UPF1 UBTD1 SIRPA SEC61A1 MARVELD1 KIRREL1 FOSL2 PLXNA1 TMEM184B GALNT2 FKBP10 NIBAN2 RRAS GRINA COL16A1 ADAM15 GNAI2 CLCN7 METRNL
EHD2 FAM20C MAP3K6 CDH3 MYH9 TLN1 CTSB RRBP1 CYFIP1 FURIN PPARD ZYX KIF13A MGAT1 GPC1 EMILIN1 IER3 TFE3 NDST1 GJB3 OSMR SERPINH1 NFE2L1 PXDC1 ENG
ERF APH1A LRP1 MAN2B1 GAS6 LHFPL2 MYOF CKAP4 CTSZ RAB11FIP5 ABL1 CMKLR1 CTSD CNOT12 INPPL1 EMILIN2 KRT17 PXDN SMTN PTK7 PLOD1 SFN KCTD11 SHC1 BMP1
PIEZO1 SH3PXD2A FGFBP1 PLEKHO2 RAB35 MRC2 CAVIN1 PFKFB3 TBC1D2 LAMP1 CAPN2 SLC12A4 CD151 PSAP CHPF2 SPSB1 SRC AKT1 PLXND1 ITGB1 ADGRA2 CEBPB TPD52L2 HDLBP ANKRD52
TNS3 RAB7B ATP13A3 TGFBI HEXB LRP10 SLC39A13 MAPKAPK2 CYP1B1 LAMC1 HTRA1 LMNA EXT2 WDR81 EVC TBC1D2B MYO1C ARHGAP31 BCL9L SH3PXD2B CTSL CD68 CDC42BPB SPHK1 LAMB3
FN1 ECE1 SDC1 APLP2 IRS1 ARHGEF11 TTYH3 TIMP2 ARHGEF17 MINK1 SDF4 TMBIM1 MMP14 SRXN1 COL6A2 FLII ACTN4 NCOR2 SBNO2 COL17A1 GRN ACTN1 CENPB ZDHHC5 SELENON
ABCC1 GNS CRTAP SLC4A2 LAMC2 SERINC2 MYO9B WDR1 COL6A1 MMP10 PI4K2A TPM4 FSTL1 RXRA COL4A2 GANAB GAA TBC1D9B CD276 IGF2R SLC9A1 CD14 COL5A1 GPR107 OLFML2B
